Relations of Homo sapiens MED26 in curated interaction databases, through Pathway Commons

MED26 interacts with ACAD11 (BioGRID) [PMID 24981860]; AFF1 (IntAct/BioGRID) [PMID 21729782]; AFF4 (IntAct/BioGRID) [PMID 15175163, 21729782]; APEX1 (BioGRID) [PMID 28986522]; AURKA (BioGRID) [PMID 28218735]; BRD2 (BioGRID) [PMID 30554943]; BRD4 (DIP/BioGRID) [PMID 20098423, 30554943, 32416067]; CCNC (IntAct/DIP/BioGRID) [PMID 17404243, 20098423, 21729782, 24981860]; CCNT1 (IntAct/BioGRID) [PMID 21729782]; CCNT2 (IntAct/BioGRID) [PMID 21729782]; CDK11B (HPRD) [PMID 15175163]; CDK19 (IntAct/BioGRID) [PMID 15175163, 21729782, 23746844, 24981860]; CDK8 (IntAct/DIP/BioGRID/HPRD) [PMID 15175163, 20098423, 21729782, 23746844, 24981860]; CDK9 (IntAct/BioGRID) [PMID 21729782]; CEBPB (BioGRID) [PMID 14759369]; CTDP1 (BioGRID) [PMID 16239144]; DCD (IntAct) [PMID 15175163]; DDX50 (IntAct) [PMID 15175163]; EAF1 (IntAct/BioGRID) [PMID 21729782]; EAF2 (IntAct/BioGRID) [PMID 21729782]; EIF4A1 (IntAct) [PMID 15175163]; ELL (IntAct/BioGRID) [PMID 21729782]; ELL2 (IntAct/BioGRID) [PMID 15175163, 21729782]; ELL3 (IntAct) [PMID 21729782]; ELOA (BioGRID) [PMID 21729782].
MED26 interacts with EPAS1 (BioGRID) [PMID 23275444]; EWSR1 (BioGRID) [PMID 24999758]; GPN3 (IntAct) [PMID 15175163]; HNRNPM (IntAct) [PMID 15175163]; HSPA1L (IntAct) [PMID 15175163]; ICE1 (IntAct/BioGRID) [PMID 21729782]; ICE2 (IntAct/BioGRID) [PMID 21729782]; KANSL3 (IntAct) [PMID 15175163]; KMT2A (IntAct) [PMID 21729782]; KPNA4 (IntAct/BioGRID) [PMID 15175163, 35271311]; MAPRE1 (BioGRID) [PMID 35271311]; MASTL (IntAct/BioGRID) [PMID 26496610]; MED1 (IntAct/DIP/BioGRID/HPRD) [PMID 15175163, 20098423, 21729782, 24882805, 24981860, 28514442 and 1 more]; MED10 (IntAct/DIP/BioGRID) [PMID 14576168, 15175163, 17404243, 21729782, 24882805, 24981860 and 2 more]; MED11 (IntAct/BioGRID/HPRD) [PMID 15175163, 21729782, 24882805, 24981860, 35271311]; MED12 (IntAct/DIP/BioGRID/HPRD) [PMID 15175163, 17404243, 20098423, 21729782, 23563140, 24981860]; MED12L (BioGRID) [PMID 24981860]; MED13 (IntAct/DIP/BioGRID/HPRD) [PMID 15175163, 20098423, 21729782, 23563140, 24981860]; MED13L (IntAct/BioGRID) [PMID 15175163, 21729782, 24981860]; MED14 (IntAct/DIP/BioGRID/HPRD) [PMID 9989412, 15175163, 20098423, 21729782, 24882805, 24981860 and 1 more]; MED15 (IntAct/DIP/BioGRID/HPRD) [PMID 14657022, 15175163, 20098423, 21729782, 24882805, 24981860]; MED16 (IntAct/DIP/BioGRID/HPRD) [PMID 15175163, 20098423, 21729782, 24882805, 24981860]; MED17 (IntAct/DIP/BioGRID/HPRD) [PMID 15175163, 17404243, 20098423, 21729782, 24882805, 24981860 and 1 more]; MED18 (IntAct/BioGRID/HPRD) [PMID 15175163, 20133760, 21729782, 24882805, 24981860, 28514442 and 1 more]; MED19 (IntAct/BioGRID/HPRD) [PMID 14576168, 15175163, 21729782, 23563140, 24882805, 24981860 and 4 more].
MED26 interacts with MED20 (IntAct/DIP/BioGRID/HPRD) [PMID 15175163, 17404243, 21729782, 24882805, 24981860, 33961781]; MED21 (IntAct/BioGRID/HPRD) [PMID 15175163, 21729782, 24882805, 24981860, 28514442, 33961781 and 1 more]; MED22 (IntAct/BioGRID/HPRD) [PMID 15175163, 24882805, 24981860, 33961781]; MED23 (IntAct/DIP/BioGRID/HPRD) [PMID 15175163, 20098423, 21729782, 24882805, 33961781]; MED24 (IntAct/DIP/BioGRID/HPRD) [PMID 15175163, 17404243, 20098423, 24882805, 24981860, 33961781]; MED25 (IntAct/DIP/BioGRID/HPRD) [PMID 14657022, 15175163, 20098423, 21729782, 24882805]; MED27 (IntAct/BioGRID) [PMID 15175163, 21729782, 24882805, 24981860, 35271311]; MED28 (IntAct/BioGRID/HPRD) [PMID 15175163, 20133760, 21729782, 24882805, 24981860, 33961781 and 1 more]; MED29 (IntAct/BioGRID/HPRD) [PMID 15175163, 21729782, 24882805, 24981860, 33961781, 35271311]; MED30 (IntAct/BioGRID/HPRD) [PMID 15175163, 21729782, 24882805, 24981860]; MED31 (IntAct/BioGRID/HPRD) [PMID 15175163, 21729782, 24882805, 24981860, 35271311]; MED4 (IntAct/BioGRID/HPRD) [PMID 15175163, 21729782, 24882805, 24981860, 25281560, 33961781 and 1 more]; MED6 (IntAct/BioGRID/HPRD) [PMID 15175163, 21729782, 24882805, 24981860]; MED7 (IntAct/BioGRID/HPRD) [PMID 15175163, 21729782, 24882805, 24981860, 26186194, 28514442 and 1 more]; MED8 (IntAct/BioGRID/HPRD) [PMID 15175163, 21729782, 24882805, 24981860]; MED9 (IntAct/BioGRID/HPRD) [PMID 14638676, 15175163, 21729782, 24882805, 24981860, 27684187 and 1 more]; MLLT1 (BioGRID) [PMID 21729782]; MLLT3 (IntAct/BioGRID) [PMID 21729782]; MYZAP (IntAct/BioGRID) [PMID 15175163, 24981860]; P3H1 (IntAct) [PMID 15175163]; P4HB (IntAct) [PMID 15175163]; PML (BioGRID) [PMID 34795231]; POLR2A (IntAct/BioGRID) [PMID 15175163, 21729782, 24981860]; POLR2B (IntAct/BioGRID) [PMID 15175163, 21729782, 24981860]; POLR2C (IntAct/BioGRID) [PMID 15175163, 21729782, 24981860, 34079125].
MED26 interacts with POLR2D (IntAct/BioGRID) [PMID 15175163, 21729782, 24981860]; POLR2E (IntAct/BioGRID) [PMID 15175163, 21729782, 24981860]; POLR2F (IntAct/BioGRID) [PMID 15175163, 21729782]; POLR2G (IntAct/BioGRID) [PMID 15175163, 21729782, 24981860, 26186194, 26496610, 28514442 and 1 more]; POLR2H (IntAct/BioGRID) [PMID 15175163, 21729782, 24981860]; POLR2I (IntAct/BioGRID) [PMID 15175163, 21729782, 24981860]; POLR2J (IntAct/BioGRID) [PMID 15175163, 21729782, 24981860, 33961781]; POLR2K (IntAct/BioGRID) [PMID 21729782]; POLR2L (IntAct/BioGRID) [PMID 15175163, 21729782, 24981860]; POLR2M (IntAct/BioGRID) [PMID 15175163, 24981860]; QKI (BioGRID) [PMID 20133760]; RBP1 (HPRD) [PMID 15175163]; RECQL5 (IntAct) [PMID 15175163]; RNGTT (BioGRID) [PMID 24981860]; RPAP2 (IntAct/BioGRID) [PMID 15175163, 24981860]; RPRD2 (BioGRID) [PMID 24981860]; RUNX1 (BioGRID) [PMID 28533407]; SCAF4 (BioGRID) [PMID 24981860]; SMAD4 (BioGRID) [PMID 27703004]; SMN1 (IntAct) [PMID 15175163]; SMN2 (IntAct) [PMID 15175163]; SREBF1 (BioGRID) [PMID 10235267, 11834832, 16799563]; TACC2 (HPRD) [PMID 15175163]; TADA2A (BioGRID) [PMID 20508642]; TAF1 (IntAct/BioGRID) [PMID 21729782].
MED26 interacts with TAF10 (IntAct/BioGRID) [PMID 21729782]; TAF11 (IntAct/BioGRID) [PMID 21729782]; TAF13 (IntAct/BioGRID) [PMID 21729782]; TAF15 (IntAct/BioGRID) [PMID 21729782]; TAF2 (IntAct/BioGRID) [PMID 21729782]; TAF3 (IntAct/BioGRID) [PMID 21729782]; TAF4 (IntAct/BioGRID) [PMID 21729782]; TAF4B (IntAct/BioGRID) [PMID 21729782]; TAF5 (IntAct/BioGRID) [PMID 21729782]; TAF6 (IntAct/BioGRID) [PMID 21729782]; TAF7 (IntAct/BioGRID) [PMID 21729782]; TAF8 (IntAct/BioGRID) [PMID 21729782]; TAF9 (IntAct/BioGRID) [PMID 21729782]; TBP (IntAct/BioGRID) [PMID 21729782]; TCEA1 (BioGRID) [PMID 21729782]; TMPO (IntAct) [PMID 15175163]; TRIM25 (BioGRID) [PMID 29117863]; TRRAP (BioGRID) [PMID 18418385]; TTN (IntAct) [PMID 15175163]; UBR5 (IntAct) [PMID 15175163]; USP7 (BioGRID) [PMID 27934968]; ZC3H13 (BioGRID) [PMID 20133760]; ZCCHC10 (BioGRID) [PMID 33961781].
MED26 is in a complex with ACAD8 (CORUM) [PMID 10235267]; CCNC (CORUM) [PMID 11834832, 15175163]; CDK19 (CORUM) [PMID 15175163]; CDK8 (CORUM) [PMID 11834832, 14657022, 15175163]; MED1 (IntAct/CORUM) [PMID 9637681, 9989412, 10235266, 10235267, 10377381, 11834832 and 5 more]; MED10 (IntAct/CORUM) [PMID 14576168, 14681455, 15175163, 35725906]; MED11 (IntAct/CORUM) [PMID 14576168, 14681455, 15175163, 35725906]; MED12 (CORUM) [PMID 9637681, 10235266, 10235267, 11834832, 14657022, 15175163]; MED13 (CORUM) [PMID 9637681, 10235266, 10235267, 11834832, 14576168, 14657022 and 1 more]; MED13L (CORUM) [PMID 14576168, 15175163]; MED14 (IntAct/CORUM) [PMID 9637681, 9989412, 10235266, 10235267, 10377381, 11834832 and 5 more]; MED15 (IntAct/CORUM) [PMID 10235267, 11834832, 14576168, 14657022, 14681455, 15175163 and 1 more]; MED16 (IntAct/CORUM) [PMID 9637681, 10235266, 14576168, 14657022, 14681455, 15175163 and 1 more]; MED17 (IntAct/CORUM) [PMID 9637681, 9989412, 10235266, 10235267, 10377381, 11834832 and 5 more]; MED18 (IntAct/CORUM) [PMID 14576168, 14681455, 15175163, 35725906]; MED19 (IntAct/CORUM) [PMID 14576168, 14681455, 15175163, 35725906]; MED20 (IntAct/CORUM) [PMID 14576168, 14681455, 15175163, 35725906]; MED21 (IntAct/CORUM) [PMID 11834832, 14576168, 14681455, 15175163, 35725906]; MED22 (IntAct/CORUM) [PMID 14576168, 14681455, 15175163, 35725906]; MED23 (IntAct/CORUM) [PMID 9637681, 9989412, 10235266, 10235267, 10377381, 11834832 and 5 more]; MED24 (IntAct/CORUM) [PMID 9637681, 9989412, 10235266, 10235267, 10377381, 11834832 and 4 more]; MED25 (IntAct/CORUM) [PMID 10235267, 11834832, 14576168, 14657022, 14681455, 15175163 and 1 more]; MED27 (IntAct/CORUM) [PMID 9989412, 10377381, 14576168, 14681455, 15175163, 35725906]; MED28 (IntAct/CORUM) [PMID 14681455, 15175163, 35725906]; MED29 (IntAct/CORUM) [PMID 14576168, 14681455, 15175163, 35725906].
MED26 is in a complex with MED30 (IntAct/CORUM) [PMID 14576168, 14681455, 15175163, 35725906]; MED31 (IntAct/CORUM) [PMID 14576168, 14681455, 15175163, 35725906]; MED4 (IntAct/CORUM) [PMID 9637681, 10235266, 10235267, 14576168, 14681455, 15175163 and 1 more]; MED6 (IntAct/CORUM) [PMID 9637681, 10235266, 10235267, 11834832, 14576168, 14657022 and 3 more]; MED7 (IntAct/CORUM) [PMID 9637681, 9989412, 10235266, 10235267, 10377381, 11834832 and 5 more]; MED8 (IntAct/CORUM) [PMID 10235267, 14576168, 14681455, 15175163, 35725906]; MED9 (IntAct/CORUM) [PMID 14681455, 15175163, 35725906]; OPA1 (CORUM) [PMID 14576168]; RXRB (CORUM) [PMID 9637681, 10235266]; VDR (CORUM) [PMID 9637681, 10235266].